Organism: Homo sapiens
Source: DSigDB
Evidence: approved drug, PubChem bioassay activity

Targets (12):
- HSPB1 (heat shock protein family B (small) member 1): Ratio Potency (uM) 33.4889 uM
- NR3C1 (nuclear receptor subfamily 3 group C member 1): Potency 23.9145 uM
- NFE2L2 (NFE2 like bZIP transcription factor 2): Potency 13.3322 uM; Ratio Potency (uM) 17.7787 uM
- ABCC1 (ATP binding cassette subfamily C member 1 (ABCC1 blood group))
- CYP19A1 (cytochrome P450 family 19 subfamily A member 1): Potency 23.7101 uM
- NPSR1 (neuropeptide S receptor 1): Potency 10.0 uM
- ESR1 (estrogen receptor 1): ER Potency (uM) 22.3838 uM; Potency 33.4915 uM
- ABCC2 (ATP binding cassette subfamily C member 2)
- CACNA1H (calcium voltage-gated channel subunit alpha1 H)
- ABCC3 (ATP binding cassette subfamily C member 3)
- AR (androgen receptor): Potency 21.3138 uM; AR Potency (uM) 29.8493 uM
- TDP1 (tyrosyl-DNA phosphodiesterase 1): Potency 16.7889 uM

Compound: efavirenz
